Gene set: LOC100329589
Species: Danio rerio
Database: FishEnrichr library GO Biological Process 2018
Set type: genes annotated to a Gene Ontology biological process

Genes (53):
- apex1 (apurinic/apyrimidinic endodeoxyribonuclease 1)
- arel1 (apoptosis resistant E3 ubiquitin protein ligase 1)
- birc6 (baculoviral IAP repeat containing 6)
- bmp4 (bone morphogenetic protein 4)
- capn3a (calpain 3a, (p94))
- capn3b (calpain 3b)
- chm (CHM Rab escort protein)
- egfra (epidermal growth factor receptor a (erythroblastic leukemia viral (v-erb-b) oncogene homolog, avian))
- epha2a (eph receptor A2 a)
- epha2b (eph receptor A2 b)
- ephb3a (eph receptor B3a)
- ephb4a (eph receptor B4a)
- ephb4b (eph receptor B4b)
- fgf3 (fibroblast growth factor 3)
- gcga (glucagon a)
- gcgb (glucagon b)
- gclc (glutamate-cysteine ligase, catalytic subunit)
- heatr1 (HEAT repeat containing 1)
- igf1ra (insulin like growth factor 1a receptor)
- igf1rb (insulin like growth factor 1b receptor)
- insra (insulin receptor a)
- insrb (insulin receptor b)
- kdrl (kinase insert domain receptor like)
- mertka (c-mer proto-oncogene tyrosine kinase a)
- ntrk2a (neurotrophic tyrosine kinase, receptor, type 2a)
- ntrk2b (neurotrophic tyrosine kinase, receptor, type 2b)
- ntrk3a (neurotrophic tyrosine kinase, receptor, type 3a)
- ntrk3b (neurotrophic tyrosine kinase, receptor, type 3b)
- pim2 (Pim-2 proto-oncogene, serine/threonine kinase)
- pim3 (Pim-3 proto-oncogene, serine/threonine kinase)
- pimr169 (Pim proto-oncogene, serine/threonine kinase, related 169)
- pimr175 (Pim proto-oncogene, serine/threonine kinase, related 175)
- pimr177 (Pim proto-oncogene, serine/threonine kinase, related 177)
- pimr179 (Pim proto-oncogene, serine/threonine kinase, related 179)
- pimr186 (Pim proto-oncogene, serine/threonine kinase, related 186)
- pimr187 (Pim proto-oncogene, serine/threonine kinase, related 187)
- pimr188 (Pim proto-oncogene, serine/threonine kinase, related 188)
- pimr191 (Pim proto-oncogene, serine/threonine kinase, related 191)
- pimr196 (Pim proto-oncogene, serine/threonine kinase, related 196)
- pimr197 (Pim proto-oncogene, serine/threonine kinase, related 197)
- ppid (peptidylprolyl isomerase D)
- prl (prolactin)
- rela (RELA proto-oncogene, NF-kB subunit a)
- ror1 (receptor tyrosine kinase-like orphan receptor 1)
- ror2 (receptor tyrosine kinase-like orphan receptor 2)
- ros1 (c-ros oncogene 1 , receptor tyrosine kinase)
- ryk (receptor like tyrosine kinase)
- si:ch1073-526c11
- si:ch211-160d20
- si:dkey-40m6
- si:dkey-58b18
- si:dkey-58i8
- yap1 (Yes1 associated transcriptional regulator)
